Set: GOBP_INDOLE_CONTAINING_COMPOUND_METABOLIC_PROCESS
Species: Mus musculus
Database: MSigDB 2026.2.Mm, GO biological process
Description: indole-containing compound metabolic process
Exact source: GO:0042430

Members (34):
- Aanat (arylalkylamine N-acetyltransferase)
- Acmsd (amino carboxymuconate semialdehyde decarboxylase)
- Afmid (arylformamidase)
- Aldh9a1 (aldehyde dehydrogenase 9, subfamily A1)
- Asmt (acetylserotonin O-methyltransferase)
- Atp2b2 (ATPase, Ca++ transporting, plasma membrane 2)
- Atp7a (ATPase, copper transporting, alpha polypeptide)
- Btbd9 (BTB domain containing 9)
- Cyp2d22 (cytochrome P450, family 2, subfamily d, polypeptide 22)
- Cyp2d26 (cytochrome P450, family 2, subfamily d, polypeptide 26)
- Ddc (dopa decarboxylase)
- Fev (FEV transcription factor, ETS family member)
- Gch1 (GTP cyclohydrolase 1)
- Grin2a (glutamate receptor, ionotropic, NMDA2A (epsilon 1))
- Haao (3-hydroxyanthranilate 3,4-dioxygenase)
- Htr1a (5-hydroxytryptamine (serotonin) receptor 1A)
- Ido1 (indoleamine 2,3-dioxygenase 1)
- Ido2 (indoleamine 2,3-dioxygenase 2)
- Il4i1 (interleukin 4 induced 1)
- Kmo (kynurenine 3-monooxygenase)
- Kyat3 (kynurenine aminotransferase 3)
- Kynu (kynureninase)
- Maoa (monoamine oxidase A)
- Maob (monoamine oxidase B)
- Mdga1 (MAM domain containing glycosylphosphatidylinositol anchor 1)
- Nadsyn1 (NAD synthetase 1)
- Nmnat2 (nicotinamide nucleotide adenylyltransferase 2)
- Pde1b (phosphodiesterase 1B, Ca2+-calmodulin dependent)
- Qprt (quinolinate phosphoribosyltransferase)
- Rnf180 (ring finger protein 180)
- Spr (sepiapterin reductase)
- Tdo2 (tryptophan 2,3-dioxygenase)
- Tph1 (tryptophan hydroxylase 1)
- Tph2 (tryptophan hydroxylase 2)
